carbon-fixation iModulon
Sulfolobus acidocaldarius DSM 639, iModulonDB, dataset modulome

Category: Misc Metabolism
Method: independent component analysis of an RNA expression compendium
Expression variance explained: 1.08%

Member genes:
- IMPDH_1 (SACI_RS00195): CBS domain-containing protein [Function unknown]
- cfiB (SACI_RS01265): Acetyl-CoA/propionyl-CoA carboxylase subunit alpha (E1 alpha) [Lipid transport and metabolism]
- Saci_0261 (SACI_RS01270): Acetyl-CoA/propionyl-CoA carboxylase subunit beta (E1 beta) [Lipid transport and metabolism]
- Saci_0681 (SACI_RS03240): hypothetical protein
- Saci_1028 (SACI_RS04910): acetyl ornithine aminotransferase family protein [Amino acid transport and metabolism]
- Saci_1167 (SACI_RS05560): CBS domain-containing protein [Function unknown]
- acsA_3 (SACI_RS05645): 3-Hydroxypropionate:CoA ligase (E4) [Lipid transport and metabolism]
- Saci_1623 (SACI_RS07750): Malonate semialdehyde reductase (E3) [Lipid transport and metabolism]
- Saci_1624 (SACI_RS07755): cupin domain-containing protein [Secondary metabolites biosynthesis, transport, and catabolism]
- Saci_1804 (SACI_RS08640): DUF2173 family protein [Function unknown]
- SACI_RS11740: hypothetical protein
- abfD_2 (SACI_RS10365): 4-Hydroxybutyryl-CoA dehydratase (E11) [Secondary metabolites biosynthesis, transport, and catabolism]
- Saci_2144 (SACI_RS10370): NAD(P)/FAD-dependent oxidoreductase, Ferredoxin--NADP reductase 2 [Post-translational modification, protein turnover,and chaperones]
- frmA (SACI_RS10375): Succinate semialdehyde reductase (E9) [Energy production and conversion]
- Saci_2146 (SACI_RS10380): 4-Hydroxybutyrate-CoA synthetase (E10 alt) [Coenzyme transport and metabolism]
- asd2 (SACI_RS10385): aspartate-semialdehyde dehydrogenase [Amino acid transport and metabolism]
- Saci_2370 (SACI_RS11460): Malonyl-CoA/succinyl-CoA reductase (E2) [Amino acid transport and metabolism]
